phosphoserine residue binding
Homo sapiens, Harmonizome dataset GO Molecular Function Annotations 2023

Interacting selectively and non-covalently with a phosphorylated serine residue within a protein. (Gene Ontology, GO_0050815)

Link: http://amigo.geneontology.org/amigo/term/GO:0050815
Set type: molecular function
Association: gene-molecular function associations from curated gene annotations
Measurement: association by literature curation

Genes (9):
- PCIF1 (phosphorylated CTD interacting factor 1)
- SCAF8 (SR-related CTD associated factor 8)
- PIN1 (peptidylprolyl cis/trans isomerase, NIMA-interacting 1)
- NEDD4 (NEDD4 E3 ubiquitin protein ligase)
- YWHAZ (tyrosine 3-monooxygenase/tryptophan 5-monooxygenase activation protein zeta)
- SCAF4 (SR-related CTD associated factor 4)
- YWHAB (tyrosine 3-monooxygenase/tryptophan 5-monooxygenase activation protein beta)
- YWHAE (tyrosine 3-monooxygenase/tryptophan 5-monooxygenase activation protein epsilon)
- LEO1 (LEO1 component of Paf1/RNA polymerase II complex)
